Organism: Danio rerio
Source: ZFIN single-gene phenotypes, by affected structure or process
Aspect: biological process

Genes whose perturbation gives this phenotype (1):
- etfdh (electron transfer flavoprotein dehydrogenase): (increased rate) etfdh<p6di/p6di> ZDB-PUB-091221-31

Phenotype: neuroblast proliferation
The expansion of a neuroblast population by cell division. A neuroblast is any cell that will divide and give rise to a neuron.
Identifier: GO:0007405
Parent terms: is a neural precursor cell proliferation; part of generation of neurons
